Organism: Homo sapiens
Source: Enrichr library Azimuth 2023
Set type: marker genes of a cell type
Resource: https://azimuth.hubmapconsortium.org/

Genes (9):
STMN1, PTTG1, PCLAF, GYPC, LSM4, HMGN2, UBE2C, FABP4, CKS1B

Gene set: Lung V2 (HLCA)-ann Finest level-Alveolar Mφ Proliferating
